diphosphoinositol polyphosphate metabolic process
Canis lupus familiaris, Gene Ontology annotations

The chemical reactions and pathways involving a diphosphoinositol polyphosphate, 1,2,3,4,5,6-cyclohexanehexol with one or more diphosphate groups and multiple monophosphate groups attached.

Identifier: GO:0071543
Synonyms: diphosphoinositol polyphosphate metabolism
Parent terms: is a inositol phosphate metabolic process
Child terms with annotated genes: diphosphoinositol polyphosphate catabolic process (2)
Aspect: biological process
Evidence codes: IEA electronic annotation

Genes annotated directly (3):
- NUDT3 (nudix hydrolase 3): involved in, IEA
- LOC119879134 (diphosphoinositol polyphosphate phosphohydrolase 3-beta): involved in, IEA
- NUDT4 (nudix hydrolase 4): involved in, IEA
